Organism: Homo sapiens
Source: Alliance of Genome Resources disease annotations
Evidence codes: IAGP association of genotype and phenotype; IDA direct assay; IEA electronic annotation; IEP expression pattern

Associated genes (24):
- IL6 (interleukin 6): marker via orthology, IEA based on Il6 (Rno)
- TFRC (transferrin receptor): marker, IEP PMID:15104997; IEP PMID:17877204
- CST3 (cystatin C): marker via orthology, IEA based on Cst3 (Rno)
- ITGA2 (integrin subunit alpha 2): implicated, IAGP PMID:12225391
- HP (haptoglobin): marker, IEP PMID:647925
- SLC40A1 (solute carrier family 40 member 1): implicated via orthology, IEA based on slc40a1 (Dre)
- GSR (glutathione-disulfide reductase): marker, IEP PMID:25097522
- FN1 (fibronectin 1): marker via orthology, IEA based on Fn1 (Rno)
- SLC11A2 (solute carrier family 11 member 2): marker via orthology, IEA based on Slc11a2 (Rno) | implicated via orthology, IEA based on smf-3 (Cel)
- PON1 (paraoxonase 1): implicated, IDA PMID:26926576 | marker, IEP PMID:16684543
- TNF (tumor necrosis factor): implicated, IAGP PMID:18716131
- MB (myoglobin): marker via orthology, IEA based on Mb (Rno)
- KAT5 (lysine acetyltransferase 5): marker via orthology, IEA based on Kat5 (Rno)
- ATP7A (ATPase copper transporting alpha): marker via orthology, IEA based on Atp7a (Rno)
- CRP (C-reactive protein): marker via orthology, IEA based on Crp (Rno)
- SLC4A1 (solute carrier family 4 member 1 (Diego blood group)): marker via orthology, IEA based on Slc4a1 (Rno)
- HFE (homeostatic iron regulator): implicated, IAGP PMID:29194702
- GPX1 (glutathione peroxidase 1): marker via orthology, IEA based on Gpx1 (Rno) | implicated, IDA PMID:24691014
- TF (transferrin): implicated, IAGP PMID:11703331
- HAMP (hepcidin antimicrobial peptide): marker via orthology, IEA based on Hamp (Rno)
- SLC11A1 (solute carrier family 11 member 1): implicated via orthology, IEA based on smf-3 (Cel)
- IREB2 (iron responsive element binding protein 2): marker via orthology, IEA based on Ireb2 (Rno)
- C1QA (complement C1q A chain): marker via orthology, IEA based on C1qa (Rno)
- APP (amyloid beta precursor protein): marker via orthology, IEA based on App (Rno)

Disease: iron deficiency anemia
A microcytic anemia that is characterized by pallor, fatigue, lightheadedness, and weakness and has material basis in low total body iron causing impaired synthesis of red blood cells.
Identifier: DOID:11758
Synonyms: iron deficiency anemias
Parent terms: is a hypochromic microcytic anemia; is a iron metabolism disease; is a nutritional deficiency disease
